Disease: seborrheic dermatitis
Species: Drosophila melanogaster
Database: Alliance of Genome Resources disease annotations
Description: A dermatitis that is an inflammatory skin condition resulting in flaky, white to yellowish scales on oily areas such as the scalp or inside the ear, which is caused due to a combination of an over production of skin oil and irritation from a yeast Malassezia furfur. The symptoms include itching, skin lesions and scales, redness, plaques and hair loss.
Identifier: DOID:8741
Synonyms: Dermatitis Seborrheica; Seborrhea; Seborrheic Dermatitides; Seborrhoeic dermatitis; Seborrhoeic eczema; skin seborrheic
Parent terms: is a dermatitis; is a Eczematous Skin Diseases; is a Papulosquamous Skin Diseases; is a sebaceous gland disease
Evidence codes: IEA electronic annotation

Associated genes (5):
- Tehao (tehao): implicated via orthology, IEA based on TLR2 (Hsa)
- Cat (Catalase): marker via orthology, IEA based on CAT (Hsa)
- CatB (Catalase B): marker via orthology, IEA based on CAT (Hsa)
- Tl (Toll): implicated via orthology, IEA based on TLR2 (Hsa)
- Toll-9 (Toll-9): implicated via orthology, IEA based on TLR2 (Hsa)
